mitochondrial DNA repair
Candida albicans SC5314, Gene Ontology annotations

The process of restoring mitochondrial DNA after damage.

Identifier: GO:0043504
Parent terms: is a DNA repair; is a mitochondrial DNA metabolic process
Aspect: biological process
Evidence codes: IBA biological aspect of ancestor; IEA electronic annotation

Genes annotated directly (2):
- PIF1 (DNA helicase): acts upstream of or within, IEA
- CAALFM_CR04120CA (mismatch repair ATPase): involved in, IBA
